PFOCR Pathways 2023
Organism: Homo sapiens
Source: Enrichr
Each entry lists genes read from a pathway figure of a published paper.

ATF3, CASP8, BAX, CASP3, BID, EGFR (PMC5458287 F1)
SMAD3, SMAD2, GSK3B, APC, SMAD4, ILK, LRP6, LRP5 (PMC3759481 F1)
IRS1, IL6R, IGF1, MTOR, IGF1R, ALK (PMC3759646 F1)
RHEB, ATM, PTEN, TSC2, TSC1, MTOR, ATR, ATG13 (PMC3759859 F4)
INSR, IRS2, CDK4, HMGA2, DROSHA, AKT2, DGCR8, RICTOR (PMC3759924 F2)
CCND1, MYC, TP53, MTOR, EGFR, RBPJ (PMC3760013 F5)
MLST8, TSC2, TSC1, RICTOR, MTOR (PMC3760459 F1)
GSK3B, CDKN1A, CCND1, STAT3, LIF, FADD, TNF (PMC7314846 F3)
RHEB, RPS6, PTEN, TSC2, TSC1, PDK1 (PMC3762672 F1)
SMAD3, BMP5, SMAD2, SMAD4, BMP10, TGFBR2, BMP15 (PMC3762983 F2)
SMAD2, NOS3, NOS1, NOS2, RXFP1 (PMC3763042 F1)
OPA1, BAD, BDNF, BNIP3, BID (PMC3763461 F1)
SLX4, FANCM, MMUT, REV1, FAN1 (PMC3763924 F1)
NMNAT2, NAMPT, NMNAT1, NMNAT3, SIRT1 (PMC3764474 F1)
CD40, IL21, CD4, TH, CD70, CD27, ICOS (PMC3764486 F2)
ZAP70, LCK, CD4, APC, PLCG1, GRB2, LAT (PMC3764828 F5)
GSK3B, EPCAM, APC, CDH1, FHL2 (PMC3765447 F3)
LYN, BCR, SYK, CD19, BTK, PLCG2, MTOR (PMC6097514 F1)
EOMES, CD80, PRDM1, CTLA4, SAV1 (PMC3766771 F2)
TLR2, CD163, TLR9, TLR8, TLR5, TLR4 (PMC3961794 F2)
SOCS3, IL1B, CD4, IL6R, IL17RC (PMC3769161 F7)
GNA12, GNA13, RHO, CRK, FYN, CD14, VASP, VCL (PMC3769322 F3)
RAD51, XRCC4, BRCA1, BRCA2, PALB2, BARD1 (PMC3769628 F1)
RAD51, PARP1, ATM, PTEN, BRCA1, BRCA2 (PMC3769628 F2)
IL15RA, SELP, BIN2, ESR1, KLF3 (PMC7922891 F10)
STAT6, GATA3, JAK3, JAK1, FOXP3 (PMC3772104 F1)
CCL26, CCL24, IL27, STAT6, JAK1, JAK2 (PMC3772104 F2)
BMP4, BMP2, GDNF, FOSB, NPY (PMC3773342 F9)
RHEB, BAD, PTEN, TSC2, TSC1, GRB2, PDK1, EIF4E (PMC3774138 F2)
SMAD3, SMAD2, SMAD5, SMAD4, SMAD1, GIP, PPIC (PMC3774329 F6)
TH, CALB2, LMX1A, RSPO2, WNT1, POU4F1, PITX3 (PMC3774790 F8)
SMAD3, SMAD2, IGF1, JUNB, MTOR, IGF1R, SGK1 (PMC3775123 F2)
CD86, APC, IFNG, CD80, CD28 (PMC3775269 F6)
RHEB, SRSF1, PTEN, TSC2, EIF4E, MTOR (PMC3775402 F2)
HDAC6, CD80, CD28, SIRT1, HDAC9, HDAC7, FOXP3, SKP2 (PMC4659372 F1)
MDC1, TOPBP1, RAD17, ATR, ATRIP (PMC3779140 F2)
PCNA, POLN, USP1, RAD18, POLG (PMC3779140 F3)
TRAF5, TRADD, TRAF1, CDK2, TRAF3, TRAF2 (PMC3779382 F2)
RELA, UST, CHPF, MGAT2, LEPROT (PMC3779571 F1)
PDGFRB, SPARC, XBP1, ID1, TRAF2 (PMC6692187 F1)
